GO term: intracellular distribution of mitochondria
Species: Gallus gallus
Database: Gene Ontology annotations
Description: Any process that establishes the spatial arrangement of mitochondria within the cell.
Identifier: GO:0048312
Synonyms: mitochondria positioning within cell; mitochondrion positioning within cell
Parent terms: is a mitochondrion distribution
Aspect: biological process
Evidence codes: IBA biological aspect of ancestor; IEA electronic annotation

Genes annotated directly (3):
- CLUH (clustered mitochondria homolog): involved in, IBA
- DNM1L (dynamin 1 like): involved in, IBA; IEA
- LRRK2 (leucine rich repeat kinase 2): involved in, IEA
